GO term: gamma-catenin binding
Species: Sus scrofa
Database: Gene Ontology annotations
Description: Binding to catenin complex gamma subunit.
Identifier: GO:0045295
Synonyms: plakoglobin binding
Parent terms: is a protein binding
Aspect: molecular function
Evidence codes: IBA biological aspect of ancestor; IEA electronic annotation

Genes annotated directly (3):
- APC (APC regulator of WNT signaling pathway): enables, IBA; IEA
- APC2 (APC regulator of WNT signaling pathway 2): enables, IBA
- DSG1 (desmoglein 1): enables, IBA; IEA

Genes annotated directly: enables, IEA (6):
PTPRT, PTPRJ, TCF7L2, CDH1, LEF1, CDH2
